Phenotype: abnormal incudostapedial joint morphology
Species: Mus musculus
Database: Mouse Genome Informatics, Mammalian Phenotype annotations of single-gene genotypes
Description: any structural anomaly of the small synovial joint located between the lenticular process on the long crus of the incus and the head of the stapes
Identifier: MP:0030108
Synonyms: abnormal incudostapedial articulation
Parent terms: is a abnormal synovial joint morphology

Genes whose perturbation gives this phenotype (6):
- Fgfr1 (fibroblast growth factor receptor 1): Fgfr1<Hspy>/Fgfr1<+> PMID:15630379
- Dlx2 (distal-less homeobox 2): Dlx2<tm1Jlr>/Dlx2<tm1Jlr> PMID:7590232; Dlx2<tm1Jlr>/Dlx2<tm1Jlr> PMID:9187081
- Emx2 (empty spiracles homeobox 2): Emx2<Pdo>/Emx2<+> PMID:15044845
- Prrx1 (paired related homeobox 1): Prrx1<tm1Tex>/Prrx1<tm1Tex> PMID:7758948
- Hoxa2 (homeobox A2): Hoxa2<tm1(tetO)Mllo>/Hoxa2<tm1(tetO)Mllo> PMID:11578867
- Gdf6 (growth differentiation factor 6): Gdf6<tm1Kng>/Gdf6<tm1Kng> PMID:12606286
